osteomalacia
Rattus norvegicus, Rat Genome Database disease ontology annotations

A bone remodeling disease that has material basis in a vitamin D deficiency which results in softening located in bone.

Identifier: DOID:10573
Synonyms: adult rickets
Parent terms: is a bone remodeling disease; is a rickets
Child terms with annotated genes: Raine Syndrome (1)
Evidence codes: ISO sequence orthology

Genes annotated directly (4):
- Alpl (alkaline phosphatase, biomineralization associated): ISO from ClinVar PMID:25741868
- Fbn1 (fibrillin 1): ISO PMID:11159866
- Gatm (glycine amidinotransferase): ISO from ClinVar PMID:25741868
- Mepe (matrix extracellular phosphoglycoprotein): ISO from CTD PMID:11414762

Further genes annotated to more specific terms (1):
Fam20c
